Organism: Xenopus tropicalis
Source: Gene Ontology annotations
Aspect: molecular function
Evidence codes: IBA biological aspect of ancestor

Genes annotated directly (1):
- tmeff1 (transmembrane protein with EGF like and two follistatin like domains 1): enables, IBA

GO term: receptor ligand inhibitor activity
Binds to and decreases the activity of the ligand of a signaling receptor.
Identifier: GO:0141069
Synonyms: signaling receptor ligand inhibitor activity
Parent terms: is a molecular function inhibitor activity
